Supraglottic laryngeal cancer
Homo sapiens, Enrichr library Rare Diseases AutoRIF ARCHS4 Predictions

Set type: genes associated with a disease
Resource: https://amp.pharm.mssm.edu/geneshot/

Genes (200):
ABCC1 ABCD1 ACP2 ACTN1 ACTN4 ADAM15 ADRM1 AKT1S1 ANXA11 ANXA5 AP1B1 APH1A ASL BCAP31 BCL3 C11orf24 CALR CANT1 CAPN1 CAPN2 CAPNS1 CAPZB CD151 CD63 CD9
CDC37 CEBPB CENPB CERS2 CHMP4B CHPF2 CLPTM1 CLTB CLUH CNOT12 COPG1 CORO1B CREG1 CTNNA1 CTSA CTSD CTSZ CYFIP1 EHD1 EHD4 EIF3B EIF4G1 EPS8L2 ERF ESRRA
FAM120A FCGRT FLII FURIN GAA GALNT2 GANAB GBA1 GIPC1 GNB2 GRINA GRN GSTO1 HDGF HDLBP HEXB HM13 ICAM1 IER3 IL13RA1 INF2 IRAK1 ISY1-RAB43 ITGB5 ITPKC
KDELR2 KIAA2013 KLF16 LAD1 LAMP1 LASP1 LGALS3BP LMAN2 LMNA LRP10 LRP5 LRRC59 LSR MAN2B1 MAPKAPK2 MGAT1 MGAT4B MLEC MMP14 MOGS MVP MYO1C MYO1E MYOF NACC1
NAGLU NCLN NDST1 NECTIN2 NFKB2 NIBAN2 NUCB1 OGFR OSGIN1 P4HB PCK2 PDIA3 PDIA4 PDIA6 PES1 PHRF1 PI4K2A PI4K2B PKM PKP3 PLAUR PLCB3 PLEKHM2 PLOD3 PLXNB2
PNPLA6 POR PPARD PPIF PSMD3 PTBP1 PTPN1 PVR PXDC1 RAB1B RAB20 RAB35 RAB5C RER1 RHOC RNH1 RNPEP RPN1 RPS6KA4 RRBP1 S100A11 S100A16 SBNO2 SDC1 SDC4
SDF4 SEC61A1 SEPTIN9 SERINC2 SHB SHC1 SLC16A3 SLC27A4 SLC39A1 SLC39A14 SLC39A7 SLC4A2 SMG5 SNX33 SNX9 SPHK1 SPINT1 SPR SPSB1 SQOR SQSTM1 SRC SRXN1 STEAP3 SURF4
SZRD1 TBC1D2 TICAM1 TJP2 TMBIM1 TMED9 TMEM214 TMEM63B TNFRSF12A TNIP1 TNS3 TOM1 TPD52L2 TPM4 TRAF7 TRIM25 TRIP10 TSPAN4 UBE2Z UPF1 VAC14 WDR1 YKT6 ZC3H12A ZDHHC5
